GO term: mRNA cleavage factor complex
Species: Macaca mulatta
Database: Gene Ontology annotations
Description: Any macromolecular complex involved in cleavage or polyadenylation of mRNA molecules.
Identifier: GO:0005849
Parent terms: is a nuclear protein-containing complex
Child terms with annotated genes: mRNA cleavage and polyadenylation specificity factor complex (17); mRNA cleavage stimulating factor complex (3)
Aspect: cellular component
Evidence codes: IBA biological aspect of ancestor; IEA electronic annotation

Genes annotated directly (6):
- CLP1 (cleavage factor polyribonucleotide kinase subunit 1): part of, IEA
- CPSF6 (cleavage and polyadenylation specific factor 6): part of, IEA
- CPSF7 (cleavage and polyadenylation specific factor 7): part of, IEA
- NUDT21 (nudix hydrolase 21): part of, IBA; IEA
- PCF11 (PCF11 cleavage and polyadenylation factor subunit): part of, IEA; IBA
- SCAF8 (SR-related CTD associated factor 8): part of, IBA

Further genes annotated to more specific terms (16):
A0A5F7ZIA4 CPSF2 CPSF3 CPSF4 CPSF4L CSNK1A1 CSTF1 CSTF2 CSTF2T CSTF3 LOC693756 SSU72 SYMPK TUT1 WDR33 ZC3H3
